Organism: Mus musculus
Source: Enrichr library MGI Mammalian Phenotype 2017
Set type: genes associated with a phenotype

Genes (168):
Adad1, Adamts2, Adgrg2, Adipor2, Ago4, Agtpbp1, Akap9, Akt1, Ap1g1, Apob, Ar, Arhgdia, Arl4a, Aspm, Atat1, Aurkb, Baz1a, Bcl6, Bglap, Brip1, Brwd1, Bscl2, Btrc, Bub1, Bub1b,
Cadm1, Camk4, Cbx3, Ccna1, Ccnd2, Ccne2, Cd59a, Cdk4, Cdkn2d, Celf3, Cenpb, Chd5, Chtf18, Cip2a, Cnot7, Cpeb1, Creb3l4, Crem, Csf1, Csf1r, Csnk2a2, Cstf2t, Cyp19a1, DAZ2, Ddhd1,
Dnaja1, E2f6, Egr1, Egr4, Ehd4, Eno4, Epb41l2, Esr1, Etv5, Exo1, Fancc, Fancd2, Fancl, Fhl5, Fkbp4, Fshb, Fshr, Fyn, Galnt3, Gamt, Gba2, Gja1, Gmcl1, Gnrhr, Gtsf1,
Herc2, Hip1, Hsf2, Hspa4, Hspa4l, Ing2, Inpp5b, Insl6, Iqcg, Jund, Katnal1, Katnb1, Kcnj6, Kdm2b, Kdm3a, Kit, Lhcgr, Lin28a, Lrat, M1ap, Man2a2, Map3k4, Mcm9, Mdc1, Meig1,
Mlh1, Mns1, Nkd1, Npc1, Npepps, Nphp1, Nr2c2, Nr5a1, Nsun2, Nxf2, Odf1, Oprm1, Osbp2, Ggt1, Phf13, Pias2, Pick1, Plp1, Pms2, Polg, Ppm1d, Ppp1cc, Prdx4, Prnd, Prss21,
Pum1, Qki, Rabl2, Rad51c, Rapgef6, Rara, Rln1, Rnf8, Ror2, Rsph1, Rxrb, Scn8a, SGO2, Sh2b1, Sirt1, Six5, Slc26a4, Slc72a1, Sms, Sox2, Sox3, Spag9, Spata6, Strbp, Taf4b,
Taf7l, Tarbp2, Tbpl1, TCTE3, Tex19.1, Tgfb2, THUMPD3-AS1, Tnf, Ube2b, Ube3a, Ubr2, Usp1, Usp42, Vhl, Ybx3, Zbtb16, Zfp42, Zfx

Gene list: MP:0002687 oligozoospermia
